Congenital Muscular dystrophy
Homo sapiens, Enrichr library Rare Diseases GeneRIF ARCHS4 Predictions

Set type: genes associated with a disease
Resource: https://www.ncbi.nlm.nih.gov/gene/about-generif

Genes (200):
LMCD1, FXYD1, LAMC1, GPD1L, ADSS1, AGL, PDLIM5, PDLIM3, DES, TNNI1, SLC41A1, MYH7, SNTA1, LMOD2, SRL, PPP1R3A, AC013461.1, XIRP2, MYF6, KCNJ12, SMTN, SYNM, MAP4, MYO18A, MYLK2,
MYOZ1, MYOM2, ZBTB47, LRRC14B, PGAM2, FBXO32, HJV, HDLBP, TNNT3, XIRP1, SH3BGR, SLC25A4, SYPL2, DCAF6, PYGM, RP11-766F14.2, LDHD, CMYA5, UNC45B, AMPD1, FBP2, KLHL38, ATP2A2, KLHL40, TRIM54,
LRRC39, ZCCHC24, EFEMP2, SYNPO2L, KLHL41, ITGA7, OBSCN, STYXL2, KIF1C, BIN1, TEAD1, SHISA4, CH17-472G23.4, LDB3, PFKM, PDE4DIP, SMYD1, TNNT1, CKM, TNS2, TRDN, MYL3, GPC1, PROB1, HRC,
TMEM38A, SMCO1, HHATL, CAVIN4, PEBP4, TTN, NT5C1A, RHOQ, SPEG, SGCG, MYL1, TPM2, SVIL, ATP2A1, SAMD4A, NDST1, ADPRHL1, MYO18B, TNNC2, ACTA1, HSPB2-C11orf52, RBM24, MPRIP, RPL7P3, TSPAN9,
STAC3, SCN4A, HSPB8, PRKAG3, STBD1, MFN2, KIF13A, FHL1, CA3, TCEA3, SEMA6C, MYBPC2, ANKRD2, NFE2L1, ASB2, FBXO40, PTP4A3, ASB10, CACNG1, CLIC5, CORO6, ANKRD23, OPTN, MYPN, SYNPO,
DHRS7C, TMEM52, COX6A2, PACSIN3, MYH2, ALPK3, FITM1, USP13, GYS1, TCAP, RYR1, PDGFRB, TMOD4, ACTN3, PPDPFL, MYOM1, JPH2, EHD2, APOBEC2, CSRP3, SMTNL2, SMTNL1, PPP1R3C, RPL3L, MYO1C,
S100A1, HSPB6, MB, ENO3, SGCA, TNNI2, CACNA1S, MYOT, FYCO1, FHL3, TNS1, LAMB2, PGM1, C10orf71, ACTN2, SLC12A4, VGLL2, MYBPC1, PLPP7, MYH1, CASQ2, NRAP, KLHL31, HSPB7, SLN,
MYOM3, PRKACA, YBX3, SETD7, NEB, DNASE1L1, COQ8A, CALML6, CKMT2, TNNC1, TACC2, SMPX, CASQ1, PERM1, UCP3, OGDH, MYOZ2, MYADML2, CAND2, KANK2, ASB5, MYL11, LAMA2, DUSP13B, TXLNB
